# poly-pyrimidine tract binding (GO:0008187)

Organism: Caenorhabditis elegans
Source: WormEnrichr library Coexpression Predicted GO Molecular Function 2018
Set type: genes predicted for the term from their co-expression with genes already linked to it

Genes (172):
F47G4.4 nsy-1 snrp-200 paa-1 ama-1 mig-15 rga-9 egl-46 alr-1 hmp-2 sam-10 wnk-1 nhl-2 gex-2 egl-30 atf-7 zfh-2 nab-1 eef-1A.2 efn-4 ntl-4 cdc-25.2 lin-17 pbrm-1 gap-2
dyn-1 pqn-80 slo-1 pcf-11 sup-26 pkn-1 mys-2 unc-11 src-1 rho-1 mig-10 ttx-1 pop-1 mep-1 mel-11 unc-16 aat-3 madd-2 sop-2 htz-1 hda-1 lat-1 cdc-14 wwp-1 nrps-1
dot-1.1 eya-1 aex-3 ark-1 num-1 sor-1 R09E10.5 spk-1 snf-1 hbl-1 sma-9 cfi-1 let-92 let-413 hrpa-1 unc-53 sca-1 syd-2 etr-1 dpy-27 tbc-13 unc-73 panl-3 par-1 let-526
daf-19 gsk-3 alg-2 dlg-1 max-2 math-33 B0198.3 lsy-12 set-16 stau-1 lin-14 ebax-1 egl-27 jmjd-3.1 cpt-1 hda-4 set-26 unc-2 hpo-11 ptrn-1 rga-2 magi-1 ceh-27 sec-61.A hgap-1
lgl-1 stt-3 sea-2 cst-2 gsp-2 gei-17 zfp-1 inx-3 ttyh-1 sup-17 lit-1 phm-2 vbh-1 osg-1 ani-1 let-418 alg-1 ssl-1 lag-2 vab-15 npp-7 sqd-1 ptp-3 gld-4 hst-3.2
unc-116 rga-4 C24A8.6 ima-3 sut-2 jmjd-2 srgp-1 syg-2 rab-11.1 gck-4 elt-1 arid-1 par-3 cam-1 sli-1 myrf-2 hsp-3 ldb-1 tub-2 unc-51 F26A10.2 cht-1 unc-60 kin-19 cbp-1
skn-1 mbk-2 plx-1 mec-8 pac-1 pdi-2 ric-8 ceh-44 csnk-1 chd-3 sdc-3 hmp-1 tlk-1 zer-1 asd-1 csk-1 vab-1 daf-3 ebp-1 grdn-1 syd-1 kin-4
